Organism: Xenopus laevis
Source: Xenbase phenotype annotations

Genes whose perturbation gives this phenotype (2):
- aldh1a2.L (aldehyde dehydrogenase 1 family member A2 L homeolog): morpholino injection PMID:22405964
- aldh1a2.S (aldehyde dehydrogenase 1 family member A2 S homeolog): morpholino injection PMID:22405964

Phenotype: abnormally decreased volume of oral cavity
Abnormal(ly) decreased volume of oral cavity (Temporary definition).
Identifier: XPO:0115393
